# maintenance of cell polarity

Organism: Schizosaccharomyces pombe
Source: Gene Ontology annotations
Aspect: biological process
Evidence codes: IBA biological aspect of ancestor

The maintenance of established anisotropic intracellular organization or cell growth patterns.

Genes annotated directly (3):
- osh2 (sterol transfer protein Osh2): involved in, IBA
- osh3 (sterol transfer protein Osh3): involved in, IBA
- osh6 (oxysterol binding protein): involved in, IBA

Identifier: GO:0030011
Parent terms: is a establishment or maintenance of cell polarity
